GO term: L-cysteine binding
Species: Escherichia coli K-12
Database: Gene Ontology annotations
Description: Binding to L-cysteine.
Identifier: GO:1902485
Parent terms: is a amino acid binding; is a carboxylic acid binding; is a cation binding; is a sulfur compound binding
Aspect: molecular function
Evidence codes: IDA direct assay; NAS non-traceable author statement

Complexes and other annotated entities (6):
- csdA L-cysteine desulfurase complex: enables, IDA PMID:9278392
- iscS-iscU iron-sulfur cluster assembly complex: enables, NAS PMID:20404999
- iscS-thiI sulfurtransferase complex: enables, IDA PMID:10753862
- iscS-tusA cysteine desulfurase complex: enables, IDA PMID:16387657
- L-cysteine desulfurase complex: enables, IDA PMID:10739946
- L-cystine ABC transporter complex: enables, NAS PMID:25139244
